Transcription factor: NFE2 (nuclear factor, erythroid 2) (part 4 of 4)
Species: Homo sapiens
Database: UniBind robust binding sites
Method: ChIP-seq peaks with a well-placed motif match, within 1000 bases of a transcription start site; from most of the collection's experiments

Genes with a site, most supported first, continued:
ATF4, SACK1F, ADSL, ENSG00000284431, MRTFA, SLC25A17, ST13, XPNPEP3, RBX1, EP300-AS1, L3MBTL2, RANGAP1, ACO2, TOB2, ENSG00000289841, POLR3H, PMM1, DESI1, XRCC6, SNU13, C22orf46P, MEI1, SREBF2, MIR33A, WBP2NL,
NDUFA6, NDUFA6-DT, AL021878.2, SERHL2, POLDIP3, Z93241.1, RNU12, CYB5R3, PACSIN2, MCAT, PARVB, AL008718.2, ATXN10, LOC124905134, ENSG00000235159, ENSG00000289044, CDPF1, ENSG00000289858, PKDREJ, CERK, LOC124905143, MIR3667HG, PIM3, TRABD, TUBGCP6,
ENSG00000288871, ADM2, NCAPH2, LMF2, CNTN6, TRNT1, CRBN, SETMAR, ENSG00000144455, LOC124906209, BHLHE40, ARL8B, THUMPD3, AC026191.1, MTMR14, BRPF1, JAGN1, EMC3, ENSG00000291224, ENSG00000232901, FANCD2, ENSG00000291078, VHL, TATDN2, ENSG00000289763,
LOC102723663, VGLL4, TSEN2, MKRN2, WNT7A, ENSG00000228242, ENSG00000290044, CCDC174, CAPN7, COLQ, RFTN1, PLCL2, MIR3714, TBC1D5, LOC105376975, SATB1, RAB5A, EFHB, KAT2B, SGO1, ENSG00000231304, RNU6-815P, ENSG00000236380, RPL15, THRB,
ENSG00000228791, TOP2B, MIR4442, SLC4A7, AZI2, ZCWPW2, ENSG00000283563, STT3B, ENSG00000288926, GPD1L, CRTAP, UBP1, CLASP2, DLEC1, XYLB, EXOG, XIRP1, SLC25A38, AC104850.2, ENSG00000223797, RPL14, ENSG00000289169, RN7SKP58, ULK4, RPL7AP83,
HHATL, HHATL-AS1, ABHD5, KIAA1143, KIF15, TMEM42, MIR564, EXOSC7, ZDHHC3, SACM1L, ENSG00000230530, LZTFL1, AC099782.2, FYCO1, ENSG00000288717, CCRL2, CCR5AS, PRSS43P, SETD2, ENSG00000227398, KIF9, KLHL18, PTPN23, PTPN23-DT, CDC25A,
ZNF589, CCDC51, TMA7, UCN2, CELSR3, ENSG00000228350, NCKIPSD, PRKAR2A, PRKAR2A-AS1, WDR6, NDUFAF3, DALRD3, IMPDH2, AC137630.3, GPX1, RHOA, TCTA, ENSG00000290318, AMT, APEH, GMPPB, INKA1, RBM5, GNAI2, SEMA3B,
NPRL2, CYB561D2, ENSG00000272104, TMEM115, AC096920.1, CISH, MAPKAPK3, ENSG00000273356, RBM15B, DCAF1, IQCF4P, ENSG00000285749, ABHD14B, ACY1, DUSP7, ENSG00000173366, TWF2-DT, WDR82, PHF7, BAP1, NISCH, UQCC5, GNL3, PBRM1, RFT1,
DCP1A, AC092059.1, ENSG00000174840, AC092418.2, ARF4, DENND6A, DENND6A-DT, SLMAP, RPP14, HTD2, PSMD6, SLC25A26, EIF4E3, UBE2Q2P9, PPP4R2, LINC02070, ARL13B, NSUN3, DHFR2, RIOX2, AC026100.1, GABRR3, ENSG00000184220, TBC1D23, AC129803.1,
ABI3BP, RPL24, ENSG00000244119, NFKBIZ, ENSG00000241754, IFT57, LINC00488, AC063923.2, SLC9C1, SLC35A5, ATG3, CCDC80, GTPBP8, AC074044.1, RMP64, NEPRO-AS1, NAA50, DRD3, CD80, PLA1A, AC069444.1, GSK3B, GSK3B-DT, LRRC58, BTNL12P,
FBXO40, GOLGB1, ENSG00000288868, EAF2, IQCB1, SLC15A2, WDR5B, ENSG00000242531, WDR5B-DT, KPNA1, LOC107984000, PARP9, DTX3L, HSPBAP1, SEC22A, UMPS, ENSG00000288713, KLF15, CHCHD6, SEC61A1, DNAJB8, GATA2, ENSG00000244300, RAB7A, ENSG00000239503,
RN7SL698P, ISY1, ISY1-RAB43, ENSG00000288996, COPG1, HMCES, EFCAB12, PLXND1, TMCC1, TMCC1-DT, AC097105.1, NUDT16L2P, NUDT16-DT, DNAJC13, UBA5, NPHP3, NPHP3-AS1, NPHP3-ACAD11, TMEM108, RNU6-678P, ANAPC13, CEP63, ENSG00000288700, EPHB1, STAG1,
STAG1-DT, DBR1, CEP70, PIK3CB, LINC01391, FOXL2, FOXL2NB, NMNAT3, SLC25A36, PLOD2, ENSG00000279320, GYG1, HPS3, PFN2, AC018545.1, P2RY1, ENSG00000289885, RAP2B, AC117394.2, ENSG00000238755, DHX36, PLCH1, SLC33A1, ENSG00000284952, LOC105374174,
SSR3, TIPARP, LINC00886, ENSG00000240875, LEKR1, ENSG00000239706, CCNL1, RSRC1, MLF1, MLF1-DT, RARRES1, LOC100287290, MFSD1, AC080013.5, C3orf80, IL12A-AS1, KPNA4, KRT8P12, TOMM22P6, MTCO3P38, SERPINI1, GOLIM4, AC069243.1, TERC, Telomerase-vert,
MYNN, ENSG00000244039, PHC3, SKIL, ENSG00000289233, TNIK, ENSG00000279673, RNU6-348P, NAP1L5P1, NCEH1, AC108667.2, RNU6-681P, KCNMB3, ZNF639, ACTL6A, NDUFB5, MRPL47, ENSG00000288698, LOC124906348, USP13, ENSG00000243799, FXR1, AC084211.1, AC092953.2, MCCC1,
B3GNT5, SNHG33, PARL, RPSAP31, ENSG00000283765, DVL3, ECE2, PSMD2, FAM131A, ENSG00000283625, TMEM41A, TMEM41A-DT, IGF2BP2-AS1, MIR548AQ, IGF2BP2, ETV5, HRGP1, RNU6-1105P, GPS2P2, RFC4, ST6GAL1, ENSG00000289331, ENSG00000290021, ENSG00000236182, OSTN-AS1,
HES1, ENSG00000289385, ENSG00000225742, LRRC15, ATP13A3, ENSG00000233058, LSG1, LOC124909475, XXYLT1, ACAP2, LOC107984010, AC124944.3, LINC00885, ENSG00000289219, FBXO45, WDR53, SENP5, ENSG00000289446, NCBP2, NCBP2AS2, DLG1, DLG1-AS1, RNU6-621P, PIGG, ZNF721,
ATP5ME, MYL5, TMEM175, GAK, RNF212, AC092535.4, ENSG00000215367, CTBP1-DT, MAEA, UVSSA, AC078852.1, AC147067.1, SLBP, FGFR3, POLN, HAUS3, ENSG00000290263, ZFYVE28, CFAP99, SH3BP2, SLC75A1, HTT, HTT-AS, LRPAP1, ENPP7P9,
LYAR, ZBTB49, AC105415.1, STK32B, PPP2R2C, MRFAP1, MRFAP1L2, LINC02482, BLOC1S4, GRPEL1, ACOX3, TRMT44, ENSG00000250942, SLC2A9-AS1, WDR1, RAF1P1, CPEB2, TAPT1, TAPT1-AS1, AC104656.1, ENSG00000283219, LAP3, NCAPG, DCAF16, LCORL,
MIR7978, ENSG00000289201, DHX15, PGCKA1, RELL1, KLF3, ENSG00000231160, TMEM156, LIAS, RPL9, UBE2K, N4BP2, ENSG00000205794, AC095057.2, LINC02265, RPL37P14, RBM47, UCHL1, UCHL1-DT, TMEM33, ENSG00000249771, DCAF4L1, SLC30A9, AC097451.1, GNPDA2,
COMMD8, LOC107986277, NFXL1, TEC, SLC10A4, OCIAD1, CHIC2, ENSG00000287534, ENSG00000249727, LINC02358, CLOCK, ENSG00000272969, CRACD, AASDH, ENSG00000269921, PAICS, PPAT, REST, TMPRSS11F, ENSG00000249985, ENAM-AS1, AC009570.1, DCK, COX18, ANKRD17,
ANKRD17-DT, MTHFD2L, AC093677.2, EREG, RNU2-16P, SCARB2, FAM47E, STBD1, ENSG00000289515, LOC124900891, RPL36AP18, CCNI, ENSG00000289496, CNOT6L, ENSG00000289379, AC112253.1, PAQR3, ENSG00000249307, RPSAP39, PRDM8, PRDM8-AS1, FGF5, CFAP299, HNRNPD, ENSG00000272677,
HNRNPDL, ENOPH1, SEC31A, THAP9, THAP9-AS1, PLAC8, GPAT3, WDFY3, PTPN13, ENSG00000284968, PKD2, ABCG2, PPM1K, PPM1K-DT, HERC5, NAP1L5, CCSER1, ENSG00000248817, SMARCAD1, SMARCAD1-DT, PDLIM5, AC019131.1, RNU7-149P, ADH5, LOC100507053,
MTTP, TRMT10A, DDIT4L, DDIT4L-AS1, PPP3CA, PPP3CA-DT, ENSG00000248161, UBE2D3, ENSG00000246560, CISD2, SLC9B1, SLC9B2, CENPE, AC096577.1, TET2, PPA2, GSTCD, INTS12, TBCK, AIMP1, HADH, OSTC, RNU6-431P, GAR1, GAR1-DT,
FAM241A, AP1AR, ENSG00000260526, ENSG00000220924, CAMK2D, SNHG8, SNORA24, ENSG00000291201, PDE5A, MAD2L1, ENSG00000250938, BBS7, BBS7-DT, BLTP1, INTU, ENSG00000282855, MFSD8, ABHD18, LARP1B, LINC02615, ENSG00000280711, JADE1, SCLT1, C4orf33, NOCT,
ENSG00000249302, CLGN, LINC02432, ENSG00000250835, FREM3, GUSBP5, PRMT9, LRBA, RN7SKP35, RN7SL446P, AC080078.2, RPS14P6, ENSG00000248571, TRIM2, ENSG00000288637, TLR2P1, RNU6-1285P, LRAT, LOC105377503, GUCY1A1, ETFDH, C4orf46, LOC124900922, RAPGEF2, NAF1,
FAM218A, TMEM192, KLHL2, MSMO1, DDX60L, PALLD, AC080188.1, AC093849.3, ENSG00000289179, ENSG00000289210, WWC2-AS1, TRAPPC11, RWDD4, CASP3, PRIMPOL, CENPU, ACSL1, ENSG00000286256, MIR3945HG, LRP2BP, ANKRD37, UFSP2, CFAP96, CCDC110, ENSG00000249679,
ENSG00000250666, ENSG00000248925, PDCD6, PDCD6-AHRR, ENSG00000250645, SLC9A3-OT1, ENSG00000225138, BRD9, TRIP13, LPCAT1, ENSG00000188002, SDHAP3, MRPL36, AC106799.1, UBE2QL1, TENT4A, MTRR, FASTKD3, CCT5, ATPSCKMT, LINC02212, DAP, DAP-DT, ENSG00000288967, DNAH5-AS1,
OTULIN, OTULIN-DT, ENSG00000250247, ZNF622, ENSG00000289112, RNU6-1003P, AC106744.2, RPL19P11, SUB1, RAD1, BRIX1, SLC1A3, NIPBL, NIPBL-DT, NUP155, EGFLAM-AS4, LIFR, AIG1P1, AC008964.1, FYB1, CARD6, RIMOC1, FBXO4, ANXA2R, ZBTB35,
ENSG00000261604, CCL28, NNT, ENSG00000248092, MOCS2, MOCS2-DT, HSPB3, MCIDAS, MTREX, DHX29, IL6ST, IL6ST-DT, ANKRD55, PLK2, ERCC8, NDUFAF2, ENSG00000288936, IPO11, RNU6-661P, AC122707.1, ADAMTS6, ERBIN, ENSG00000269961, SREK1, AC025442.1,
LINC02997, OCLN, MCCC2, ANKRA2, UTP15, ANKRD31, CERT1, POLK, ENSG00000251235, IQGAP2, TBCA, SCAMP1, SCAMP1-AS1, JMY, LOC124901013, ZFYVE16, ENSG00000289317, CKMT2, ZCCHC9, CKMT2-AS1, AC026726.1, ATG10, ST13P12, CCNH, ENSG00000285190,
ENSG00000289462, MEF2C, CETN3, CETN3-AS1, RNU4-90P, ARRDC3, NR2F1-AS1, ENSG00000249175, RFESD, ELL2, AC104123.1, FABP5P5, AC008592.2, ENSG00000249746, AC009126.1, LOC105379100, SLCO6A1, FBXL17, ENSG00000286503, MAN2A1, WDR36, AC008572.1, NREP, REEP5, YTHDC2,
TICAM2, ENSG00000249249, ATG12, AP3S1, COMMD10, ENSG00000271918, AC018752.1, RN7SL174P, SRFBP1, ZNF474, ENSG00000247311, SNX2, RNU6-752P, LMNB1, AC011416.3, HINT1, RAPGEF6, FNIP1, ENSG00000273217, ENSG00000279584, ENSG00000230612, SHROOM1, GDF9, UQCRQ, PPP2CA,
MIR3661, ENSG00000272772, RPS13P6, CDKL3, UBE2B, ENSG00000273345, XTBD1, JADE2, SAR1B, PCBD2, ENSG00000279799, TRPC7, NPY6R, PKD2L2, ENSG00000250159, FAM13B, ENSG00000246323, ENSG00000120709, CDC25C, ENSG00000271196, ETF1, ENSG00000289155, CTNNA1, CTNNA1-AS1, MATR3,
PAIP2, SLC23A1, RNU5B-4P, PURA, LOC124900193, ENSG00000254363, CYSTM1, ANKHD1-DT, ANKHD1, ANKHD1-EIF4EBP3, EIF4EBP3, SRA1, APBB3, SLC35A4, TMCO6, ENSG00000288892, PCDHB5, ENSG00000262096, TAF7, ENSG00000288095, AC005618.1, DIAPH1, ENSG00000228737, NDFIP1, SPRY4,
LINC01844, FGF1, NR3C1, ENSG00000213488, LARS1, PPP2R2B, FBXO38, ENSG00000247199, ABLIM3, GRPEL2, ENSG00000285736, PCYOX1L, ENSG00000253618, RNU6-588P, PPARGC1B, SLC26A2, PDGFRB, DCTN4, SMIM3, GPX3, ATOX1, LINC01470, MFAP3, FAM114A2, CLINT1,
CCNJL, CCNG1, LSM1P2, ENSG00000253978, LCP2, LINC01366, NPM1, FGF18, DUSP1, SNORA74B, BNIP1, ENSG00000253172, BOD1, CLTB, FAF2, UIMC1, RAB24, PRELID1, PRR7, ENSG00000246334, DBN1, DOK3, TMED9, ENSG00000249129, N4BP3,
AC008659.1, CLK4, RUFY1, HNRNPH1, HMGB3P22, MGAT4B, MAPK9, MAPK9-DT, MGAT1, ENSG00000280161, LINC00847, HEIH, LINC01962, TRIM7, ENSG00000250900, TRIM41, MIR4638, ENSG00000233937, TRIM52, ENSG00000248275, LINC03066, GMDS, GMDS-DT, LINC01600, LINC02521,
SERPINB1, NQO2, NQO2-AS1, RIPK1, PSMG4, ENSG00000270504, TGILR, ENSG00000217566, AL138831.2, ENSG00000288904, PRP4K, AL138831.1, ECI2, ECI2-DT, AL136309.4, FARS2-AS1, ENSG00000279368, AL031123.2, ENSG00000288860, AL158817.1, ENSG00000238221, SSR1, LOC105374910, GCNT2, ELOVL2,
ELOVL2-AS1, SMIM13, TMEM170B, MCUR1, AL109914.1, JARID2, ENSG00000271888, ATXN1, ENSG00000229931, FAM8A1, ENSG00000286885, NUP153, ENSG00000272269, NHLRC1, TPMT, KDM1B, DEK, ENSG00000289981, CDKAL1, AL033539.1, RNU6-1060P, NRSN1, ALDH5A1, GMNN, RIPOR2,
SLC17A3, ENSG00000242387, H1-2, HFE, H2BC6, ENSG00000283064, H1-3, H2BC9, H3C7, H2AC10P, H2BC10, ENSG00000290789, LOC105374988, ABT1, H2BC11, H2AC11, H2BC12, MIR3143, H2AC12, LINC01012, H3C11, OR2B6, ZSCAN16, ENSG00000289467, ENSG00000290051,
ZKSCAN3, ENSG00000286819, Z98745.2, RPL13P, HCG15, AL662791.1, OR2AD1P, OR2B3, POLR1H, POLR1HASP, ENSG00000278773, RPP21, PRR3, GNL1, ABCF1, ENSG00000290047, PPP1R18, DDR1, MUCL3, ENSG00000288587, GPANK1, ABHD16A, CLIC1, NEU1, SKIC2,
NELFE, ENSG00000225914, HSD17B8, PHF1, BAK1, LEMD2, ENSG00000288879, HMGA1, SMIM29, SMIM29-AS1, NUDT3, ILRUN, ILRUN-AS1, SNRPC, LOC124900228, AL033519.5, SRPK1, MAPK14, STK38, SRSF3, LAP3P2, CDKN1A, DINOL, PI16, MTCH1,
PIM1, CMTR1, ZFAND3, ZFAND3-DT, BTBD9, LRFN2, TSPO2, CCND3, TAF8, BICRAL, MRPL2, KLC4, CUL9, DNPH1, ZNF318, ENSG00000287055, TJAP1, POLR1C, LRRC73, XPO5, POLH, MAD2L1BP, GTPBP2, MRPS18A, AL136131.3,
LINC03040, ENSG00000231881, TMEM63B, MRPL14, MEP1A, TNFRSF21, ENSG00000164393, ADGRF4, ENSG00000279127, LOC100505985, IL17A, TMEM14A, PRIM2, PHF3, ENSG00000243828, ENSG00000233859, LMBRD1, ENSG00000237643, FAM135A, FAM135A-AS1, RNU7-48P, B3GAT2, AL096709.1, RNU6-411P, RNU4-66P,
LOC100422453, DDX43, OOEP, EEF1A1, ENSG00000229862, CDC50A, TMEM30A-DT, IMPG1, HMGN3, HMGN3-AS1, TTK, UBE3D, ENSG00000287294, SNX14, RPL7P29, ZNF292, LOC124901355, ENSG00000111850, ENSG00000213204, CFAP206, RNU6-444P, AKIRIN2, ENSG00000220130, UBE2J1, RRAGD,
ENSG00000220871, LOC644269, RN7SKP110, AL138731.1, PRDM1, ATG5, CRYBG1, AL356859.1, MIR587, SEC63, ENSG00000272476, OSTM1, ENSG00000286562, ENSG00000287044, Z95118.2, SESN1, CEP57L1, ZBTB24, ZBTB24-DT, GPR6, RNU6-957P, CDK19, RNU6-1115P, AMD1, SLC60A2,
SLC60A2-DT, REV3L, TRAF3IP2-AS1, FYN, DSE, TSPYL4, TSPYL1, CALHM4, GOPC, MCM9, AL137009.1, TRDN-AS1, HDDC2, HEY2, HEY2-AS1, HINT3, RNF146, BMPR1AP1, ARHGAP18, ENSG00000289262, STX7, SLC18B1, SGK1, ENSG00000236703, AHI1,
AHI1-DT, MTFR2, LOC124901408, MAP7, MAP7-AS1, MAP3K5, PEX7, ENSG00000283265, ABRACL, HECA, CITED2, HIVEP2, ENSG00000232618, RPL31P27, PEX3, ADAT2, RNA5SP221, FUCA2, ENSG00000257065, SF3B5, ENSG00000220739, FBXO30, EPM2A-DT, STXBP5, AL031056.1,
PPIL4, GINM1, LRP11, RAET1E-AS1, ULBP2, ULBP1, RAET1K, AL450344.2, MTHFD1L, DCPH1, RMND1, ENSG00000217372, MTRF1L, CNKSR3, LOC101928868, ENSG00000288520, LOC105378073, SNX9, TMEM181, SYTL3, AMZ2P2, EZR, EZR-AS1, AL627422.2, RSPH3,
TAGAP-AS1, LOC124901449, SOD2, WTAP, MRPL18, IGF2R, SLC22A1, DKFZp451B082, QKI, ENSG00000270419, SFT2D1, LOC100289495, MPC1, ENSG00000261420, RAMACL, CEP43, Z94721.1, ENSG00000272980, Z94721.3, AFDN, VTA1P1, AL135910.1, WDR27, C6orf120, ENSG00000285733,
PHF10, AL354892.1, AL354892.2, ERMARD, DYNLT2, AL008628.1, FAM157D, DNAAF5, GET4, MAFK, PSMG3, PSMG3-AS1, SNX8, ENSG00000230914, CHST12, RN7SKP130, AC072054.1, ENSG00000287541, RBAKDN, WIPI2, ENSG00000188365, AC093620.1, SNORA80D, EIF2AK1, RNU6-218P,
CYTH3, KDELR2, DAGLB, C1GALT1, RPA3, UMAD1, ENSG00000283549, ICA1, ENSG00000229970, ENSG00000244239, NXPH1, TAS2R2, ARL4A, ENSG00000271253, ETV1, CRPPA, ANKMY2, AHR, LOC101927609, ENSG00000283321, MACC1, GIRGL, ENSG00000179460, SP8, SP4,
ENSG00000290069, SNORD93, HYCC1, KLHL7, ENSG00000230658, NUP42, MALSU1, CCDC126, RNA5SP228, CBX3, HNRNPA2B1, SNX10-AS1, HOXA1, HOTAIRM1, ENSG00000276528, HOXA9, ENSG00000278020, ENSG00000213783, AC005013.1, FKBP14, GGCT, AC005154.4, MINDY4, AVL9, LSM5,
FKBP9, BBS9, ENSG00000228015, ENSG00000287249, HERPUD2, HERPUD2-AS1, ELMO1, TRGV7, VPS41, YAE1-DT, YAE1, ENSG00000188185, CDK13, ENSG00000259826, C7orf25, PSMA2, MRPL32, ENSG00000256646, ENSG00000229497, NUDCD3, NPC1L1, TMED4, AC004938.2, OGDH, ZMIZ2,
MYO1G, FASTKD4, SEPTIN7P2, ENSG00000291208, UPP1, AC020743.2, LANCL2, VOPP1, MRPS17, PSPH, SNORA15, SUMF2, ENSG00000289108, GUSB, LINC00174, LINC03011, RABGEF1P1, ENSG00000289177, GTF2IRD1P1, TYW1, TYW1B, NSUN5, CLDN3, LIMK1, RFC2,
CLIP2, CCL26, CCL24, RHBDD2, TMEM120A, ENSG00000227038, ZP3, RSBN1L, APTR, MAGI2-AS3, DMTF1, DMTF1-AS1, ADAM22, ENSG00000105793, ENSG00000280440, CLDN12, ENSG00000273299, AKAP9, CYP51A1, CYP51A1-AS1, CDK6, CDK6-AS1, HEPACAM2, PON2, ENSG00000231170,
SLC25A13, ASNS, TECPR1, BRI3, TMEM130, SMURF1, PTCD1, CPSF4, ZNF789, ZNF394, ZKSCAN5, GJC3, AC004522.3, ZKSCAN1, ZSCAN21, MIR93, MIR106B, MCM7, AP4M1, STAG3, GPC2, NYAP1, AC092849.3, LRCH4, GIGYF1,
ZAN, UFSP1, ACHE, SERPINE1, VGF, FIS1, PRKRIP1, ORAI2, ALKBH4, LRWD1, MIR5090, FBXL13, NFE4, ENSG00000279482, PMPCB, ENSG00000289613, DNAJC2, PSMC2, ENSG00000235354, ORC5, ENSG00000228393, KMT2E, ENSG00000239569, AC005070.3, PUS7,
RINT1, EFCAB10, SYPL1, DCAF13P1, CCDC71L, DUS4L, COG5, DUS4L-BCAP29, CBLL1, CBLL1-AS1, DNAJB9, THAP5, LRRN3, IMMP2L, RNA5SP237, DOCK4, ZNF277, LOC128031837, ENSG00000288640, ENSG00000279288, LOC107986837, MIR6132, RNA5SP241, FAM3C, AASS,
ENSG00000234418, NDUFA5, ASB15-AS1, RPS2P31, POT1, ENSG00000230820, ZNF800, LRRC4, ENSG00000242588, AHCYL2, AC084864.1, MEST, AC083862.3, STMP1, CREB3L2, CREB3L2-AS1, TRIM24, RNU6-1272P, ZC3HAV1, IFT56, LUC7L2, AC083880.1, RNU1-58P, SLC37A3, NDUFB2,
NDUFB2-AS1, BRAF, MRPS33, MGAM2, TRBV29-1, RN7SL535P, AC006974.2, CUL1, AC005229.4, ZNF212, ZNF767P, ATP6V0E2, ATP6V0E2-AS1, ACTR3C, REPIN1, LOC728743, GIMAP5, SLC4A2, NUB1, ENSG00000239911, GALNT11, ACTR3B, ENSG00000289146, HTR5A, EN2,
EN2-DT, RNF32, RNF32-DT, LMBR1, UBE3C, ESYT2, DYNC2I1, OR4F21, AGPAT5, ENSG00000249898, ERI1, PPP1R3B, ENSG00000248538, TNKS, MSRA, ENSG00000260093, AC034111.2, PRSS51, RP1L1, LOC101929269, XKR6, ENSG00000269954, LOC105379242, FDFT1, AC069185.1,
CTSB, ENSG00000290828, ENSG00000255253, ZDHHC2, MTUS1, PCM1, CSGALNACT1, ATP6V1B2, NPM2, NUDT18, REEP4, TNFRSF10B-AS1, TNFRSF10A, TNFRSF10A-DT, CHMP7, R3HCC1, RNU4-71P, ADAM7, MIR6876, CDCA2, PPP2R2A, BNIP3L, SDAD1P1, PTK2B, SCARA5,
TEX15, AC068931.1, ERLIN2, LOC102723701, ENSG00000233170, PLPBP, EIF4EBP1, AC084024.3, DDHD2, AC084024.4, PLPP5, AC087362.1, AC067817.1, ADAM9, TM2D2, ENSG00000253665, GPAT4, ENSG00000253133, AC113133.1, MIR486-1, MIR486-2, AC027702.1, KAT6A, VDAC3, SLC20A2,
SMIM19, POMK, ENSG00000253186, RNU6-819P, ENSG00000248347, ENSG00000253817, MCM4, PRKDC, UBE2V2, ENSG00000253455, ENSG00000253702, RB1CC1, NPBWR1, LINC02984, ATP6V1H, MRPL15, RNU6ATAC32P, TGS1, TMEM68, CHCHD7, PLAG1, BPNT2, RNU6-596P, UBXN2B, SDCBP,
ENSG00000253711, ASPH, MIR4470, MTFR1, DNAJC5B, VXN, VCPIP1, C8orf44-SGK3, SGK3, AC021321.2, ARFGEF1, ARFGEF1-DT, SLCO5A1, SLCO5A1-AS1, ENSG00000287230, LACTB2, XKR9, ENSG00000285579, UBE2W, ENSG00000258677, ENSG00000286113, MRPS28, TPD52, RPS5P5, ENSG00000260317,
LOC105375924, ENSG00000253677, FABP5, ENSG00000254027, SNX16, LINC02235, LRRCC1, RBIS, ATP6V0D2, WWP1-AS1, RIPK2, RNA5SP273, TMEM64, LOC124906712, C8orf88, ENSG00000253118, PDP1, MIR378D2HG, MIR378D2, RAD54B, NDUFAF6, CCNE2, TP53INP1, MTERF3, PTDSS1,
CPQ, TSPYL5, LAPTM4B, POP1, RIDA, KCNS2, OSR2, AC016877.3, COX6C, AC105328.1, POLR2K, ENSG00000253666, ANKRD46, PABPC1, RNU4-83P, SLEAR, AP003469.3, ZNF706, AP001330.1, ENSG00000253991, ENSG00000253633, KLF10, LOC101927245, ENSG00000253669, ATP6V1C1,
AP003550.1, AC025370.2, SLC25A32, DCAF13, LRP12, AP000428.2, EIF3E, EMC2, NUDCD1, ENY2, ENSG00000248050, LOC100420746, EIF3H, UTP23, CCN3, MTBP, MRPL13, SNTB1, ZHX2, ENSG00000272384, DERL1, TBC1D31, SACK1A, ENSG00000253258, ENSG00000253410,
RNU6-628P, ZHX1-C8orf76, ZHX1, AC100871.2, LINC00964, LOC105375743, SQLE, SQLE-DT, ENSG00000253438, PCAT2, MYC, MIR1208, ENSG00000200304, LOC124902026, EFR3A, PHF20L1, NDRG1, LOC124900268, MIR30B, AC083843.2, ENSG00000289405, ENSG00000254197, LINC01300, PTP4A3, ASTILCS,
TSNARE1, AC134682.1, ARC, ENSG00000289411, JRK, ZFP41, GLI4, MINCR, MAFA, ENSG00000255050, OPLAH, GPAA1, HSF1, BOP1, DGAT1, ADCK5, RECQL4, LRRC14, ARHGAP39, ZNF251, MIR6850, ZNF517, ZNF250, KANK1, DMRT2,
SMARCA2, RFX3, ENSG00000232104, ENSG00000288963, CDC37L1, CDC37L1-DT, RIC1, INCR1, ERMP1, BRD10, MIR4665, AL354707.1, AL354694.1, ENSG00000275130, AL353595.1, AL137017.1, RNU6-246P, AL591222.1, MLLT3, MIR4473, FOCAD, FOCAD-AS1, AL353732.1, CDKN2A, CDKN2B-AS1,
AL449423.1, CAAP1, APTX, DNAJA1, SMU1, BAG1, CHMP5, SUGT1P1, ANKRD18B, RNU4ATAC11P, UBAP2, ENSG00000288949, RN7SKP114, DCAF12, DCTN3, LOC730098, AL162231.2, ENSG00000261215, RUSC2, CCDC107, RMRP, OR13E1P, GLIPR2, CLTA, RNU4-53P,
ENSG00000215283, AL512604.3, EBLN3P, ZCCHC7, LOC105376034, TRMT10B, DCAF10, PIP5K1B, PABIR1, TJP2, KLF9, ENSG00000289159, ABHD17B, C9orf85, ANXA1, GCNT1, GNA14-AS1, CEP78, ENSG00000289440, NAA35, TUT7, LINC02872, AL353752.2, CTSL, ENSG00000237747,
LOC100420576, CDK20, LINC02843, CKS2, SECISBP2, ENSG00000229694, LOC105379829, ENSG00000289123, NFIL3, NOL8, BICD2, RNU6-669P, PCAT7, FBP1, AOPEP, AL157936.1, ERCC6L2-AS1, ERCC6L2, RNU6-1160P, ZNF367, AL133477.2, AL133477.3, HABP4, PRXL2C, ZNF782,
ENSG00000197214, RNU6-798P, TSTD2, NCBP1, TRMO, AL499604.1, HEMGN, ANP32B, GALNT12, LOC124902229, TGFBR1, AL359710.1, STX17, ENSG00000255145, AL358937.1, TEX10, PGAP4, LINC03094, FSD1L, ELP1, ABITRAM, CTNNAL1, ECPAS, SUSD1, RN7SL430P,
PTBP3, KIAA1958, ENSG00000230185, SLC31A2, PRPF4, CDC26, ENSG00000237073, AKNA, TRAF1, TTLL11, NDUFA8, MORN5, LHX6, RBM18, MRRF, PTGS1, OR1J1, RC3H2, ZBTB26, RABGAP1, ENSG00000286718, STRBP, LOC613206, PSMB7, MIR181A2HG,
OLFML2A, RPL35, ENSG00000289285, GOLGA1, PPP6C, GAPVD1, RN7SL30P, RALGPS1, TTC16, PTRH1, SH2D3C, EEIG1, DNM1, CIZ1, TRUB2, COQ4, SLC27A4, URM1, SET, ENSG00000234705, RN7SL560P, SPOUT1, LRRC8A, KYAT1, MIGA2,
CRAT, PTPA, ASB6, UBE2V1P4, GPRACR, EXOSC2, ABL1, PRRC2B, POMT1, RAPGEF1, TTF1, CFAP77, BARHL1, AL445645.1, AK8, SPACA9, ABO, MED22, RPL7A, SURF1, SURF2, CACFD1, AC002101.1, WDR5, ENSG00000273249,
LINC02907, PPP1R26, MRPS2, PIERCE1, UBAC1, LOC107987142, QSOX2, DNLZ, PMPCA, ENTR1, EGFL7, AGPAT2, AJM1, EDF1, FBXW5, C8G, ENSG00000148362, LINC02908, UAP1L1, MAN1B1, MAN1B1-DT, DPP7, TMEM203, NDOR1, TOR4A,
ENSG00000270259, PNPLA7, MRPL41, ZMYND19, ARRDC1, ENSG00000283411, ENSG00000290585, MT-ATP6, MT-CO3, MT-TK, MT-ATP8, LINC00102, ENSG00000230249, SNORA48B, HADHBP1, ENSG00000285679, CLCN4, RNU6-800P, GEMIN8, ACE2, CLTRN, ENSG00000285602, CA5BP1, AP1S2, SYAP1,
RBBP7, REPS2, PDHA1, SH3KBP1, EIF1AX, SAT1, SAT1-DT, LOC127933115, CXorf58, APOO, PCYT1B, MAGEB4, ENSG00000230227, XK, DYNLT3, RPGR, BCOR, ATP6AP2, MED14, ENSG00000234636, USP9X, DDX3X, RNU6-202P, MAOA, NDP-AS1,
KDM6A, KRABD4, SLC9A7, CDK16, TIMP1, CXXC1P1, ZNF81, ZNF182, SPACA5, ENSG00000291285, SSX5, LOC100420083, SSX20P, SSX1, SSX18P, LOC791091, ENSG00000234391, SSX9P, FTSJ1, TBC1D25, SUV39H1, PQBP1, TIMM17B, OTUD5, RNU6-722P,
ENSG00000288908, WDR45, ENSG00000288053, ENSG00000279422, PPP1R3F, SSX8P, XAGE5, TSPYL2, KANTR, AL591212.1, TSR2, GNL3L, SNORA11G, RRAGB, UBQLN2, NLRP2B, AMER1, AL356317.2, ENSG00000230039, SNX12, NLGN3, TAF1, INGX, ERCC6L, CHIC1,
MAP2K4P1, RLIM, MAGT1, ITM2A, APOOL, SATL1, ENSG00000271157, ARL13A, CENPI, TIMM8A, BTK, ARMCX1, ARMCX6, ZMAT1, ARMCX5, ARMCX5-GPRASP2, AL035427.1, AL035427.2, GPRASP3, TCEAL8, BEX3, TCEAL3, MORF4L2, ENSG00000231154, RAB9B,
ENSG00000288597, RADX, CLDN2, ENSG00000204053, ENSG00000289923, TSC22D3, NXT2, ACSL4, ENSG00000289365, ENSG00000289870, SERTM2, RN7SL93P, DOCK11, LINC01285, STEEP1, RPL39, LOC107985694, RHOXF1-AS1, ATP1B4, ENSG00000232054, SH2D1A, SASH3, ZDHHC9, ENOX2, IGSF1,
LOC124905218, FIRRE, STK26, ENSG00000227008, MOSPD1, LINC02243, RTL8C, INTS6L, INTS6L-AS1, FHL1, LINC00632, MIR514B, FMR1, FMR1-AS1, ENSG00000274086, EOLA2, EOLA2-DT, MTM1, HMGB3, VMA21, AF274853.1, NSDHL, CETN2, TREX2, HAUS7,
IDH3G, SSR4, RENBP, EMD, DNASE1L1, TAFAZZIN, ATP6AP1, ATP6AP1-DT, GDI1, PLXNA3, RAB39B, DDX3Y, TTTY14, TXLNGY, BCORP1
